# JUND MEL cell line mm9

Organism: Mus musculus
Source: Enrichr library ENCODE TF ChIP-seq 2015
Set type: target genes near binding peaks of a transcription factor in ChIP experiments
Resource: http://genome.ucsc.edu/ENCODE/downloads.html

Genes (256):
Eif2s3y, Fli1, 1700003E16Rik, Vangl2, Jph4, Lamc1, P2ry1, Tasl, Ppp1r1b, Cpsf2, Cep350, Vgll4, Kat6a, Ndufaf1, Egr1, Angpt1, Usp15, Nxf2, Shfl, Nup50, Sh3bp1, Mfsd6, Tmem217, Zfp36l1, Ptk2b,
Lrrc8c, Abcg4, Clic1, Cic, Gm14164, Cfap96, Meis2, Hpf1, Bola1, Dll4, Cand2, Mrpl16, Fam78a, Phf21a, Tnks, Plau, Lmo4, Slc30a2, Klf7, Arid1b, Cd151, Sphk1, C3ar1, Rbp2, Ezr,
Stau2, Mnt, Plgrkt, Tnfaip8l1, Dtx4, Gapvd1, Nyap1, Trib3, Gm19705, Arpc1b, Plekha8, 1810010H24Rik, Nabp1, Hoxb13, Klhl15, Lypd8, 4930593A02Rik, Wipf2, Ctnna1, Mob1b, Fkbp14, Usp49, Nfix, Atg2a, Timm8a1,
Treml1, Wdr54, Gpr174, Ube2f, Zfp324, Mir143, Whamm, Bbx, 4930502E09Rik, Mark4, Mir200b, Ctse, Gm6034, 4930444M15Rik, Med11, Il7r, Clk4, N4bp3, Rab5a, 4930543E12Rik, Sap30bp, Nit1, Fadd, Gm10658, Tinagl1,
Kifc3, Siah2, Atp13a3, Ttc39a, Arhgdib, Tada1, Vamp2, Ltb, Mast1, Nr6a1, Aven, Pkn2, L3hypdh, H2-T22, Mir200a, Fubp3, Oas3, Gphn, Amdhd1, Mir145a, Arid3a, Copg2, BC049762, Serpinb5, Rasl10a,
Nt5dc3, Shox2, Ces2g, Adamts6, Rpl3l, Mir3471-1, Tmem62, Stbd1, Pln, Brwd3, Proca1, Ufsp2, Alpk3, Exd2, Gm10389, Ccdc38, Ddx39a, Arrb1, Nfat5, Ccdc85b, Kel, Pptc7, 2210420H20Rik, Ifi27l2b, Wdr45,
Heca, Zfp930, Tcn2, Mgrn1, Arfip1, Fhip2b, Slc17a4, Fnip1, Lonp1, Lefty1, Pitpnc1, Ranbp2, Fbxw7, Zcchc9, Pus7, Hbb-b2, Dhrs11, Btnl10, Abcb10, Ergic1, Ly75, Bckdk, Anxa2, Naa16, Atp9b,
Aebp2, Brip1, Hbb-b1, D930048N14Rik, Prex1, Paip1, Colq, Scd4, Gnai3, Ptgdr2, Socs5, Sin3a, Prkce, Drc8, Syp, Gdf11, Emilin2, Stat3, Plaur, Recql5, Lcp2, Baiap3, Coro1c, Ddah2, Zfp84,
Pcyox1l, Lag3, Tnni3, Nherf1, Gm14207, Gask1b, Zfp52, F630111L10Rik, B4galnt2, Fyb1, 2810403D21Rik, Jkamp, Gria3, Slc29a1, Mafg, Tbl3, Septin8, Pax9, Ube2e3, Mrpl3, Ptprj, Syde2, Optn, Pfdn2, Acat1,
Cdh24, Hoxc6, Gadd45g, Trp53cor1, Grik5, Gm4956, Lgals7, H2-DMb2, Lta, 2900041M22Rik, Relt, Slc38a5, Dlx1, Marchf6, Kbtbd8, S100a10, Gsta3, Slc39a8, Ypel5, Xbp1, Tha1, Bahd1, Zfp710, Cd200r4, Plk5,
Tbc1d22b, Icmt, H2-T24, Spata7, Stk3, Stx2
